Organism: Homo sapiens
Source: Harmonizome dataset GO Biological Process Annotations 2023
Set type: biological process
Association: gene-biological process associations from curated gene annotations
Measurement: association by literature curation

Genes (11):
CNTN4, NRCAM, AMIGO1, EPHA4, EPHB3, SEMA5A, CDK5R1, RTN4, CRTAC1, ARHGAP35, EPHB2

Set: neuron projection fasciculation
Link: http://amigo.geneontology.org/amigo/term/GO_0106030
